Organism: Rattus norvegicus
Source: Alliance of Genome Resources disease annotations
Evidence codes: IEA electronic annotation

Associated genes (1):
- Idua (alpha-L-iduronidase): implicated via orthology, IEA based on IDUA (Hsa)

Disease: mucopolysaccharidosis Ih/s
A mucopolysaccharidosis I characterized by an intermediate severity of symptoms including short stature, corneal clouding, joint stiffening, umbilical hernia, dysostosis multiplex, hepatosplenomegaly, and little to no intellectual dysfunction that has material basis in homozygous or compound heterozygous mutation in the IDUA gene on chromosome 4p16.3.
Identifier: DOID:0111389
Synonyms: MPS1H/S; MPS1-HS; MPSIH/S; mucopolysaccharidosis, MPS-I-H/S; Mucopolysaccharidosis type 1H/S; Mucopolysaccharidosis Type Ih S
Parent terms: is a autosomal recessive disease; is a mucopolysaccharidosis I
